CDC25A (Homo sapiens): relations recorded in MSigDB transcription factor motif sets

CDC25A has its expression controlled by E2F1 [PMID 7623816, 8700224, 10373518, 10454584, 17531812, 23240008]; E2F4 [PMID 7623816, 8700224, 10373518, 10454584, 17531812, 23240008]; FOXA1; FOXO4; GTF3A; LEF1; MTF1; RB1; SP1; TFDP1 [PMID 7623816, 8700224, 10373518, 10454584, 17531812, 23240008]; TFDP2 [PMID 7623816, 8700224, 10373518, 10454584, 17531812, 23240008].